Transcription factor: ZNF347 (zinc finger protein 347)
Species: Homo sapiens
Database: ChEA3 tissue library, lymphatic
Content: genes co-expressed with the factor in samples of this tissue

Co-expressed genes (300):
C6orf163, ZNF70, ZNF264, MAK, GOSR1, GCM1, TLCD3B, ZNF429, ZNF382, ZBTB8B, AP006285.1, AP006285.2, ZNF169, KBTBD12, ZNF766, NUBPL, ZNF850, NEDD4, ZNF665, PGBD4, SEPTIN14, FAM227A, SLED1, RP11-749H20.3, CHRNB4,
CFAP54, RP4-673D20.3, PIAS2, LPAR4, KCTD19, ZNF431, RP11-293B7.1, IPO7P1, HERC2P5, KPNA5, HERC2P8, SCN11A, ASB3, PDZD7, AC111200.2, TYRO3, AP4S1, AC005822.1, ISLR2, AGO3, SLC35E3, CFAP74, EYS, RP11-153M7.3, CCDC125,
SSTR2, ZRANB3, TREH, AC009967.3, BEST1, FAM161A, TMEM17, SLC37A2, RP11-820K3.3, CCDC40, ZNF791, MTO1, H4C15, GEMIN6, LRP2BP, C8orf34, PCDHGB8P, GABPB2, NIM1K, PEAK3, KCNC4, H3P16, RP11-390M11.1, ZNF587B, TRMT9B,
LGI1, SLC36A3, SLC24A4, ASTN2, TCF23, SNHG32, OTUD3, RPL3L, NANOS1, ERV3-1, SLC38A6, EIF2AK2, EXOSC6, SULT1B1, BSN, AC105339.1, CEP104, VPS53, FAAP24, OLA1P2, RAC1P2, XPNPEP3, GIGYF2, FUT1, ANKRD36BP1,
SYCP3, ZNF483, RFTN2, DAND5, FCGR2A, KCNK3, AC083899.1, ZNF555, SAMD5, KIF19, PTGES3L, ZNF557, AL049794.1, SMG1P7, JAK2, ZNF708, TRPM6, ANKRD36B, TVP23A, RPGRIP1L, CTD-3092A11.1, RP11-169L17.3, TPTE2P6, ASPA, OTUD6A,
RILPL1, TRIM72, MCM9, UNGP1, SFT2D2, GNRHR2, PLCE1, TAS2R13, GCSAML, ZNF426, FTO, LRRN2, HTRA4, NLRP12, ZMYM2, LLPH, CEP126, RASEF, SLC26A8, NOP56, ZNF587, FAM228B, TSPAN10, TMEM266, ERVW-1,
TMEM212, UBAP2, HOATZ, PGM5P2, ARID1B, TERB2, LRRC74B, BCL2L14, ZNF554, ZNF26, TBC1D30, RBMX, UTP14C, CYP1A2, PALS2, CCDC30, LRRC57, CTB-134H23.3, MCF2L2, EGLN1P1, SLC29A4, ZNF556, ANKRD26, AC068044.1, TSPAN19,
RP11-34P1.1, MAP2K4, RP4-701O16.5, ANKAR, FSIP2, CENPUP2, NDST4, CDC20B, KIAA1328, RP11-331G2.6, ETFBKMT, RP11-775J23.2, ZNF675, RP11-355K23B.1, ZNF273, HLA-V, KLHL33, RPAP2, CTD-2331H12.8, FCAR, NANOGNB, ATP9B, ZNF8, RP11-56B16.1, RPL12P11,
HYCC2, MIPOL1, RP11-266L9.1, MAPKAPK5, ZNF43, NOP58, CSF2RA, RP11-753B7.2, ODAPH, PPARGC1B, SEC14L4, HNRNPA1P54, MAGEB10, UBN2, ANKLE2, MAST1, BTNL8, ADGRE3, USP12PY, GYG2P1, TAS2R43, RP13-228J13.8, CARF, ZNF713, RIMS2,
RC3H1, MTND4P22, VPS13A, CLEC4E, POM121L8P, ODF2L, RP11-486O13.3, GDAP2, RPS4XP13, CTD-2207O23.10, KRT18P47, CTD-2555K7.3, PROK1, RP11-74M13.4, ABCB9, RP5-961K14.2, S100A11P1, SH3GL1P2, KRT18P36, RP11-1134I14.4, TPH1, ICE2P2, HS6ST1P1, SPPL2B, ABHD17AP4,
HINT3, MDS2, UBE2V1P2, PSMD7P1, PAQR5, FANCD2OS, CLEC4D, SEH1L, RP11-543P15.1, ZNF736, NRXN3, APAF1, DZANK1, CREBRF, RP11-356C4.6, TXNL4A, ZNF583, RP1-13D10.3, SLC34A3, RP11-172F4.2, RP11-737O24.3, RP11-460N20.7, NOPCHAP1, SLC16A6P1, CD300LB,
CTD-2554C21.2, SUCLG2P2, RNFT2, H2BP1, FAM227B, RP11-446E9.1, SRD5A1, KLHL27, ATP5MC2P4, C14orf132, NRIP3, RP11-302B13.5, ZNF667, IGLC5, HNRNPCP3, WDPCP, FRK, UNC5A, CCNL1, TMEM45A, OLIG1, ZNF616, WBP1, GLIPR1L2, EIF4A2
